GO term: corticotropin receptor activity
Species: Bos taurus
Database: Gene Ontology annotations
Description: Combining with corticotropin to initiate a change in cell activity.
Identifier: GO:0004978
Synonyms: ACTH receptor activity; adrenocorticotropic hormone receptor activity; adrenocorticotropin receptor activity
Parent terms: is a melanocortin receptor activity; is a neuropeptide receptor activity
Aspect: molecular function
Evidence codes: IEA electronic annotation; ISS sequence or structural similarity

Genes annotated directly (4):
- MC5R (melanocortin 5 receptor): enables, ISS; IEA
- MC1R (melanocortin 1 receptor): enables, IEA
- MC2R (melanocortin 2 receptor): enables, IEA
- MC4R (melanocortin 4 receptor): enables, IEA
